# centrosome

Organism: Homo sapiens
Source: Harmonizome dataset LOCATE Curated Protein Localization Annotations
Set type: cellular component
Association: protein-cellular component associations from low-throughput or high-throughput protein localization assays
Measurement: association by data aggregation

A structure comprised of a core structure (in most organisms, a pair of centrioles) and peripheral material from which a microtubule-based structure, such as a spindle apparatus, is organized. Centrosomes occur close to the nucleus during interphase in many eukaryotic cells, though in animal cells it changes continually during the cell-division cycle. (Gene Ontology, GO_0005813)

Genes (124):
HMMR, KIF15, TACC3, CCNA2, NDEL1, CDC25B, NIN, CRMP1, CCNB1, NRAP, PSEN1, AJUBA, TUBD1, PLK4, ESPL1, GDI2, NUP85, SAC3D1, BIRC5, CDC16, RNF19A, RABGAP1, PPP4R1, CD99L2, MTM1,
CDC14A, RANBP1, DCTN3, CSNK1A1, PAFAH1B1, CPAP, CDK5RAP2, PTP4A1, BNC1, BBS4, CHEK2, PCGF5, GIMAP5, CTAG1B, AURKB, CEP192, ERGIC1, PPP4C, YPEL1, TUBGCP4, CENPH, CEP70, SPAST, EPB41, CDK1,
FSD1, ID1, PRKAR2B, FAM186B, CNTRL, PLK1, AKAP9, CSNK1D, TUBE1, NDE1, MARK4, AURKC, SPATC1, TUBGCP2, ALMS1, CETN2, CSNK1E, MAPRE2, DCTN1, AURKA, CEP152, TUBGCP5, CEP131, CAMK2A, PARP3,
CENPE, PPP4R2, YPEL2, PDE4DIP, PARG, SDCCAG8, MAP3K11, CEP350, PDE4D, LATS1, CEP57, TACC1, CDC20, BRCA1, MACROH2A1, DISC1, KATNA1, PCNT, MEX3B, PROCR, ARL2BP, CETN3, CEP250, CKAP5, PLK2,
TACC2, RAPGEF3, NPM1, AKAP11, TTC8, CCT5, KATNB1, CLASP1, ANK1, PLK3, THAP6, NUDT21, TUBGCP6, HAUS1, PML, CDH23, INCENP, INTS7, CETN1, MAD1L1, PCM1, DLGAP5, CTAG2, KIF11

Link: http://locate.imb.uq.edu.au/searchpages/HumanGO:0005813.shtml
